Organism: Homo sapiens
Source: Harmonizome dataset HuBMAP ASCT+B Augmented with RNA-seq Coexpression
Set type: cell type
Association: gene-cell type associations from curated genetic association studies
Measurement: association by various assays and literature curation

Genes (11):
MS4A1, IGLC1, IGLC3, MZB1, IGLL5, POU2AF1, IGHM, FCRL5, IGLC2, JCHAIN, IGKC

Gene list: Kidney_CT1_Plasma cell
